# amino acid metabolic process

Organism: Rattus norvegicus
Source: Gene Ontology annotations
Aspect: biological process
Evidence codes: IDA direct assay; IEA electronic annotation; ISO sequence orthology; TAS traceable author statement

The chemical reactions and pathways involving amino acids, carboxylic acids containing one or more amino groups.

Genes annotated directly (9):
- Pm20d1 (peptidase M20 domain containing 1): involved in, IEA; ISO
- Slc16a2 (solute carrier family 16 member 2): acts upstream of, ISO
- Dio1 (iodothyronine deiodinase 1): involved in, IEA; ISO
- Asl (argininosuccinate lyase): acts upstream of or within, ISO
- Ggt5 (gamma-glutamyltransferase 5): involved in, ISO
- Got2 (glutamic-oxaloacetic transaminase 2): involved in, TAS PMID:11962739; IDA PMID:14522984; IEA
- Tat (tyrosine aminotransferase): involved in, IDA PMID:12717026; IEA
- Ggt1 (gamma-glutamyltransferase 1): involved in, ISO
- Hgd (homogentisate 1, 2-dioxygenase): acts upstream of or within, ISO

Genes annotated directly: involved in, IEA (15):
- Acy1 (aminoacylase 1)
- Aspg (asparaginase)
- Bloc1s6 (biogenesis of lysosomal organelles complex 1 subunit 6)
- Cad (carbamoyl-phosphate synthetase 2, aspartate transcarbamylase, and dihydroorotase)
- Ddc (dopa decarboxylase)
- ENSRNOG00000064101
- Gldc (glycine decarboxylase)
- Glud1 (glutamate dehydrogenase 1)
- Got1 (glutamic-oxaloacetic transaminase 1)
- Got1l1 (glutamic-oxaloacetic transaminase 1-like 1)
- Hdc (histidine decarboxylase)
- Otc (ornithine transcarbamylase)
- Sds (serine dehydratase)
- Srr (serine racemase)
- Tha1 (threonine aldolase 1)

Further genes annotated to more specific terms (228):
4930438A08Rikl, AABR07067762.1, Aadat, Aars1, Aars2, Aarsd1, Aasdh, Aass, Abat, Acad8, Acadsb, Acat1, Acmsd, Adi1, Adss2, Afmid, Agmat, Agxt, Agxt2, Ahcy, Ahcyl1, Aldh18a1, Aldh1a1, Aldh4a1, Aldh5a1,
Aldh6a1, Aldh7a1, Amdhd1, Amt, Apip, Arg1, Arg2, Asns, Asnsd1, Aspa, Asrgl1, Ass1, Auh, Azin2, Baat, Bcat1, Bcat2, Bckdha, Bckdhb, Bckdk, Bhmt, Bhmt2, Blmh, Bphl, Carnmt1,
Carns1, Cars1, Cars2, Cbs, Cdo1, Cps1, Crym, Csad, Cth, Ctps1, Dalrd3, Dao, Dars1, Dars2, Dbt, Ddah1, Ddo, Dglucy, Dhtkd1, Dld, Dpep1, Dpyd, Dpys, Ears2l1, Echs1,
Egln2, Enoph1, ENSRNOG00000063861, ENSRNOG00000064147, ENSRNOG00000069283, Eprs1, Etfa, Etfb, Fabp1, Fah, Fars2, Farsa, Farsb, Fh, Folh1, Fpgs, Gabrb3, Gad1, Gad2, Gars1, Gatb, Gatc, Gcat, Gcdh, Gclc,
Gclm, Gcsh, Gcshl1, Gga2, Gls, Gls2, Glul, Glyat, Gnmt, Gpt, Gpt2, Gstz1, Haao, Hal, Hao1, Hars1, Hars2, Hibadh, Hibch, Hmgcl, Hmgcll1, Hoga1, Hpd, Hpdl, Hsd17b10,
Iars1, Iars2, Ido1, Ido2, Il4i1, Ivd, Kars1, Kmo, Kyat3, Kynu, Lao1, Lars1, Lars2, Lrrc47, Mars1, Mars2, Mat1a, Mccc1, Mccc2, Mcrip2, Mecp2, Mmut, Mpst, Mri1, Mtap,
Mthfd1, Mthfd1-ps1, Mthfr, Mtr, Mtrr, Mttp, Nadsyn1, Nags, Nars1, Nars2, Nat8l, Ndp, Nit2, Nmnat2, Nos1, Nos2, Nos3, Nox4, Oat, Padi3, Pah, Pars2, Pc, Pcbd1, Pcbd2,
Pcca, Pccb, Pfas, Phgdh, Pipox, Ppat, Ppm1k, Prodh1, Prodh2, Psat1, Psph, Pycr1, Pycr2, Pycr3, Qars1, Qprt, Qrsl1, Rars1, Rars2, Rimkla, Rimklb, Rimklbl1, Sardh, Sars1, Sars2,
Sephs1, Sephs2, Shmt1, Shmt2, Sirt4, Slc25a2, Slc25a44, Slc38a8, Slc39a8, Syce2, Tars1, Tars2, Tars3, Tdh, Tdo2, Th, Tph1, Tph2, Ucp2, Upb1, Uroc1, Vars1, Vars2, Wars1, Wars2,
Yars1, Yars2, Zmat2

Identifier: GO:0006520
Synonyms: cellular amino acid metabolic process; cellular amino acid metabolism
Parent terms: is a primary metabolic process
Child terms with annotated genes: arginine metabolic process (15); aspartate metabolic process (10); glutamate metabolic process (26); amino acid biosynthetic process (54); amino acid catabolic process (114); aromatic amino acid metabolic process (31); branched-chain amino acid metabolic process (27); carnosine metabolic process (2); amino acid activation (49); proteinogenic amino acid metabolic process (157); non-proteinogenic amino acid metabolic process (44)
